Organism: Homo sapiens
Source: miEAA, miRTarBase mature

microRNAs (13):
hsa-miR-34a-5p, hsa-miR-4793-5p, hsa-miR-16-5p, hsa-miR-4691-3p, hsa-miR-335-5p, hsa-miR-5196-3p, hsa-miR-744-5p, hsa-miR-1-3p, hsa-miR-3922-5p, hsa-miR-20a-5p, hsa-miR-378a-5p, hsa-miR-3157-5p, hsa-miR-484

microRNA set: PYGB
